# 17170073-TableS3

Organism: Homo sapiens
Source: Harmonizome dataset GeneSigDB Published Gene Signatures
Set type: PubMedID
Association: gene-PubMedID associations by PubMedID of publication reporting gene signature
Measurement: association by data aggregation

Genes (70):
- ITGA6 (integrin subunit alpha 6)
- IGFBP3 (insulin like growth factor binding protein 3)
- LAMB1 (laminin subunit beta 1)
- TOB2 (transducer of ERBB2, 2)
- PTGER3 (prostaglandin E receptor 3)
- CEACAM1 (CEA cell adhesion molecule 1)
- C3 (complement C3)
- ITGB1 (integrin subunit beta 1)
- CRABP1 (cellular retinoic acid binding protein 1)
- CCN1 (cellular communication network factor 1)
- PLOD1 (procollagen-lysine,2-oxoglutarate 5-dioxygenase 1)
- DAB1 (DAB adaptor protein 1)
- CRCP (CGRP receptor component)
- JAK2 (Janus kinase 2)
- CYP26A1 (cytochrome P450 family 26 subfamily A member 1)
- ACVR1 (activin A receptor type 1)
- LIF (LIF interleukin 6 family cytokine)
- WNT4 (Wnt family member 4)
- HMGCS1 (3-hydroxy-3-methylglutaryl-CoA synthase 1)
- COL4A1 (collagen type IV alpha 1 chain)
- CCN2 (cellular communication network factor 2)
- PTGES (prostaglandin E synthase)
- NOTCH1 (notch receptor 1)
- MAPK12 (mitogen-activated protein kinase 12)
- TNFRSF9 (TNF receptor superfamily member 9)
- WNT8A (Wnt family member 8A)
- HIF1A (hypoxia inducible factor 1 subunit alpha)
- HHIP (hedgehog interacting protein)
- F2R (coagulation factor II thrombin receptor)
- SERPINB2 (serpin family B member 2)
- TNFAIP2 (TNF alpha induced protein 2)
- SOX7 (SRY-box transcription factor 7)
- LRP2 (LDL receptor related protein 2)
- BRD8 (bromodomain containing 8)
- PTH1R (parathyroid hormone 1 receptor)
- P4HA2 (prolyl 4-hydroxylase subunit alpha 2)
- EPHA4 (EPH receptor A4)
- FSTL1 (follistatin like 1)
- TNFSF9 (TNF superfamily member 9)
- FST (follistatin)
- TNFRSF11B (TNF receptor superfamily member 11b)
- ALDH3A1 (aldehyde dehydrogenase 3 family member A1)
- TNFRSF19 (TNF receptor superfamily member 19)
- MAP2K2 (mitogen-activated protein kinase kinase 2)
- WNT5A (Wnt family member 5A)
- SP2 (Sp2 transcription factor)
- FOSB (FosB proto-oncogene, AP-1 transcription factor subunit)
- TSC22D1 (TSC22 domain family member 1)
- RUNX1T1 (RUNX1 partner transcriptional co-repressor 1)
- PTGS2 (prostaglandin-endoperoxide synthase 2)
- SOX6 (SRY-box transcription factor 6)
- GATA6 (GATA binding protein 6)
- IGFBP4 (insulin like growth factor binding protein 4)
- PLAT (plasminogen activator, tissue type)
- CRIPTO (cripto, EGF-CFC family member)
- PBX2 (PBX homeobox 2)
- SFRP1 (secreted frizzled related protein 1)
- PITX2 (paired like homeodomain 2)
- LIFR (LIF receptor subunit alpha)
- TNFAIP6 (TNF alpha induced protein 6)
- BMP1 (bone morphogenetic protein 1)
- IGF2 (insulin like growth factor 2)
- ROCK1 (Rho associated coiled-coil containing protein kinase 1)
- PHTF1 (putative homeodomain transcription factor 1)
- SMO (smoothened, frizzled class receptor)
- ACKR3 (atypical chemokine receptor 3)
- SRGN (serglycin)
- SERPINE1 (serpin family E member 1)
- F3 (coagulation factor III, tissue factor)
- PTGS1 (prostaglandin-endoperoxide synthase 1)

Study: PMID:17170073
Link: http://genesigdb.org/genesigdb/signaturedetail.jsp?signatureId=17170073-TableS3
